Organism: Homo sapiens
Source: ChEA3 tissue library, liver
Content: genes co-expressed with the factor in samples of this tissue

Co-expressed genes (300):
SLC6A1, F5, KCTD3, PEX19, CGNL1, DHTKD1, ENTPD5, DCAF8, GPLD1, RAPH1, SLC30A10, ACOX1, SERPIND1, KLHDC10, SLC38A4, FMO4, XDH, ALDH5A1, MTSS1, SLC2A2, PER3, MIA3, F13B, CYP4V2, CREG1,
MAP3K2, ZBTB18, RORC, HJV, PAH, ATP2B2, KLF12, ACBD5, KNG1, CELF1, MMUT, FMO5, DMGDH, NNT, TMT1A, WWP1, ANKH, PRKAB2, KLKB1, DENND11, PPP4R3B, SORBS2, CAT, MPDZ, FMO3,
CYP4F3, PDE8A, GHR, GBP7, PPARA, ZBTB37, ST6GAL1, NUGGC, CFH, NR5A2, AQP9, ZKSCAN1, ADH6, IQGAP2, RPRD2, RAPGEF4, ATRN, PSD3, ATP11C, EHHADH, IYD, SIK2, SLC17A4, AC005336.4, VWA8,
SLC25A13, FAM149A, RALGPS2, MTMR10, LPIN2, SLCO1B1, UPB1, MASP1, GRAMD1C, GC, ELK4, ALDOB, MTND4P20, A1CF, CFHR1, SEC14L2, HAO1, GOLGA6A, BHMT2, PBLD, APOL6, PIPOX, IL6R, APBA1, SLC35D1,
EPHX1, SLC22A25, SORL1, SEC24B, KMO, SERINC5, MAOB, PPM1A, NADK2, GYS2, UGP2, CPS1, ZCCHC2, UHMK1, BAAT, NCOA2, ZMYND11, SMC6, ABCG8, TAPT1, BHMT, FAM8A1, PLD1, ZNF385B, GGCX,
LARP4, NR1D2, MYORG, ALDH3A2, ITPR2, CREBL2, DEPDC5, KIAA1671, ADH1C, USF3, ALDH6A1, PLA2G4C, PRRG4, TRMT1L, HS3ST3B1, HOMER2, DNAJC16, SEPSECS, SLC41A2, ABCA6, NBPF10, DPYS, SLC16A2, USH2A, NR1H4,
DPYD, NID1, OTC, ADH1B, SLC47A1, PIK3R1, SERPINC1, PROX1, ABAT, LRRC2, GLYATL1, HRG, CYP2C9, PRG4, ATF6, MTCYBP21, KAT2B, TAB2, TNFSF10, RFFL, FETUB, AKR1D1, GOLGA6B, DTX3L, DCAF6,
ACADSB, CTSO, MTND5P1, ZNF33A, AGMO, ITIH2, DSG1, CBR4, FMR1, ADH1A, ALDH9A1, SORD, AGBL2, UROC1, SERPINA6, ARRDC3, ANKHD1, POGZ, ABCB11, DAO, ABCA8, SETD7, GATM, XYLB, TSHZ1,
MTARC2, ORMDL3, ITIH1, DBT, MTARC1, AFM, CLMN, SLC10A1, PON1, ABCA9, SLC46A3, DCAF11, MARF1, DCUN1D4, ARID3C, AGO4, HMGCS2, SRD5A1, GNE, GBA3, SLC6A12, CD302, C8B, BLTP3B, UTS2B,
HNMT, L3MBTL4, KCND3, TNRC6A, ALB, SLC23A2, FAM47E, TMEM170B, AZGP1P2, LRRC3, CEP70, RBBP9, ABCG5, ZHX1, FAXDC2, BIVM, ALDH1A1, C1S, GATAD2B, ENPEP, GLS2, SETDB1, PHYH, FOLH1, ACACB,
NDRG2, RP4-608O15.3, SNED1, SDC2, ACSM2A, CPB2, MTHFD1, HSD17B13, SHMT1, C2, SCP2, MAT1A, ALDH8A1, TBCEL, PCMTD2, ECM2, C6, N4BP2L1, ACOX2, TOM1L1, MOGAT2, MYO1B, AR, GPAM, INHBC,
AADAC, SDHC, ARHGEF11, FGD4, TMPRSS6, PKLR, ITCH, OGDHL, CLPX, RALGAPA2, F9, GOLGA8N, LPA, ALAD, SYNJ1, SALL1, RUNDC3B, ACSM2B, SUCLG2, ABCC6, PNPO, MON2, HSD17B6, PUM2, TUT7

Transcription factor: ARNT (aryl hydrocarbon receptor nuclear translocator)
